GO0007193 adenylate cyclase inhibiting g protein coupled receptor signaling pathway
Homo sapiens, miEAA, miRWalk GO mature

microRNAs (35):
hsa-let-7a-5p, hsa-let-7b-5p, hsa-let-7d-5p, hsa-miR-1-3p, hsa-miR-106b-5p, hsa-miR-10a-5p, hsa-miR-124-3p, hsa-miR-1296-5p, hsa-miR-1301-3p, hsa-miR-148b-3p, hsa-miR-16-5p, hsa-miR-17-5p, hsa-miR-181a-5p, hsa-miR-182-5p, hsa-miR-186-5p, hsa-miR-193b-3p, hsa-miR-30a-5p, hsa-miR-30b-5p, hsa-miR-30d-5p, hsa-miR-30e-5p, hsa-miR-320a-3p, hsa-miR-331-3p, hsa-miR-335-5p, hsa-miR-33b-5p, hsa-miR-423-3p,
hsa-miR-484, hsa-miR-7-5p, hsa-miR-744-5p, hsa-miR-877-3p, hsa-miR-877-5p, hsa-miR-92b-3p, hsa-miR-935, hsa-miR-96-5p, hsa-miR-98-5p, hsa-miR-99a-5p
